Transcription factor: HDAC2 (histone deacetylase 2) (part 4 of 5)
Species: Homo sapiens
Database: TFLink, small- and large-scale evidence

Targets, continued:
ALB, SLC25A51, CIB1, TMED3, IFT88, DCAF8, GULP1, CHID1, MEIOSIN, HAUS1, FHAD1, CHD1, SRPRA, SLCO2A1, TNK1, AUTS2, ZNF142, RNF135, SLC49A4, DPP7, PADI2, SLC38A9, KANSL2, CSTF1, HBD,
TMEM150C, TNFRSF17, TSEN34, SLC15A2, ITGAL, GID4, XPNPEP1, ETNPPL, TPP2, TSSK2, CSTB, TMC6, PWWP2B, SPRY4, PLAAT3, PAXX, MAGT1, BMP8A, THAP7, CAPZA1, MELK, CHST8, PTPRS, VMA22, SERPINA10,
S100A8, MKI67, PTGDR2, RYBP, AASS, LYPD3, RMDN3, PLEKHO2, RCBTB1, AGAP3, UBR2, FOXL2, FAM117B, C1QTNF6, ERLIN1, CD55, ACRBP, CENPS-CORT, ABCD2, BPNT1, CCL28, MBD2, WFDC2, LAMA3, LNPK,
FBXL20, TOR1AIP1, MUS81, SEMA6A, DHX38, KCTD20, SHLD2, GMEB1, TMA16, TRMT10C, UNG, DCTN2, GTPBP3, CCDC83, PRDX4, H1-5, RUFY1, SETD5, RBP4, AP4M1, ATP2B1, PPIP5K2, NAGK, NEK2, NAA35,
MIS18BP1, DNAJC10, FGF8, METTL2B, TMEM237, CRADD, RAB11A, IGFBP2, ZCCHC7, NELFE, KLK5, CFAP97, ATOSA, CDK13, HROB, TNFAIP3, ISCA1, PHF21B, PPFIA3, DGKE, DRC8, MYBPHL, RAG2, MAP3K13, CDK1,
WBP11, PRKD2, ZBTB35, BAP1, GNPDA1, HSPA4, TMCC2, IFT20, C1QL1, ERG, ZNF770, CDK8, BCDIN3D, TRBV5-6, MINPP1, SH3RF3, COQ5, LYSMD4, DAG1, PMS2, SH2D4A, GSTM2, PRAC2, LTBP4, RAB44,
FBXO28, NCLN, HAPLN2, PRIMPOL, BLVRA, MRPS9, SELENON, ZFPL1, LRRC45, SPATS2, MYBPC3, SERTAD2, PPM1H, EIF4H, IL1RAPL1, UBAC1, ANKUB1, PROCA1, DGAT1, GABRG3, LRRC8C, TIMP2, SEMA3G, NT5C1A, SLC2A14,
HGSNAT, RGS12, GNAT1, MAP4K4, CKM, CCDC15, ALOXE3, CYP2B6, BOLA3, ZDHHC24, NTSR1, TRMT10B, DRD2, CD300A, MPPE1, UBIAD1, UCKL1, ABCC8, EDEM3, GPATCH8, CEP19, ZBED8L, ANKRD2, PTOV1, NMD3,
CENPI, ZNF670, HSPA1A, ZNF423, SUOX, TBC1D8B, TMEM138, MLPH, HELZ, PIK3R2, MORC1, GRINA, FGA, ZNRF3, CAMLG, ZBTB12, CHMP6, KCNF1, PI4KB, PLAAT5, REPS2, LPCAT2, ZSCAN31, ZSWIM2, INSRR,
H2BC18, AQP8, AGMO, ID3, DNAJC12, NT5M, EMC10, HLTF, DSCC1, RXYLT1, CCNH, CCDC28A, RPLP0, MAP2K5, ACCS, MATR3, RNASEK-C17orf49, ZNF391, XBP1, GBX1, GPBP1, CDH12, TMEM232, TMPRSS2, ASB16,
TOM1L1, REXO2, FRZB, IGF1, TMEM121, UQCC6, FCF1, NUSAP1, SGF29, MAP2, SPRED3, NENF, C11orf98, VAMP3, CCBE1, PAK4, GPR83, STARD10, TGIF2, TMC5, RELB, OGFOD1, ZNF253, CFAP53, AKR1B1,
SLC25A16, SLC52A2, STYXL1, SKA2, MAP3K8, RPRM, ATL1, HAUS7, MT1H, RAD23A, STK4, TMEM45B, OLFM2, CEACAM5, FKBP9, UBE2A, MAB21L1, ZNF792, ITIH5, RABEPK, TROAP, SHISAL2B, PPP6R2, MIR1915HG, CIDEA,
TEAD2, NCAPG2, DEAF1, PTGER4, DKK3, OXR1, SPMAP2L, METTL17, APOC2, FEZF2, NKX2-1, MGARP, USP5, SORCS2, PHB2, ITGB5, LINGO2, CRACDL, LGR5, POLR2K, MLF1, KRT8, SERTAD4, PRXL2C, CRTAP,
PCDH12, FBXO40, AMDHD1, TSPAN4, TMEM107, LMO1, TMUB1, ZNF275, FOXO6, SLC26A2, RIN3, SPAG5, TLX2, MFAP2, HK2, ATP6V1G1, AP4S1, EVA1B, FLRT2, PLK4, LOXL1, ZNF540, HTR1B, TRAPPC3L, MMP14,
MAPDA, TMEM121B, PPP1R36, DCAKD, SV2B, TXNL4B, NBEAL2, TNF, EFNA2, KIAA0040, RASSF6, HARS1, TMEM126A, TOMM7, RABL3, TAGLN, DDX23, MAN2A2, CCDC181, ACO2, MYO5A, FRY, ZSCAN1, SLC26A10P, UBE3A,
SFXN5, PITPNM3, DTX3L, ZNF84, MAP4K5, MRPL54, ZMIZ2, ARPC5L, GLB1L3, ATG16L1, CCT5, WDR11, METTL25, PRKACB, PLEKHB2, MROH1, MBNL3, ZNF107, RBM22, NUP205, DUSP2, ZNHIT2, POP7, NCOA2, GCC1,
RILP, CELA1, SLC25A34, TGFBR3L, IQCF2, COMT, RABL6, ARG1, IKZF2, TACR2, RNF222, ENGASE, GABRA2, EREG, INTS14, NDRG4, INTS1, HOXA2, PDE3A, TNIP2, TCL1A, KRABD2, FAM168B, PSMD10, GLP1R,
RPUSD4, PRPS2, PLS1, AUH, MIDEAS, TMEM236, OR3A1, PSMC3, GCGR, HS3ST3B1, LUZP1, STX2, GNL3L, ELMO3, MTUS1, SLC9A5, REPIN1, TRPM8, SNRNP48, FJX1, GLRA1, ELMOD2, HS6ST3, SCG5, CNPY3,
LAMTOR2, MRAP2, APOA5, CEACAM21, SIM2, GPD1, UBE2D4, LOC645967, KIF14, AP3D1, IGLV3-19, TRIM66, CPB2, XYLT2, SH3BGR, PGAP3, HES5, POMZP3, MRPL40, CYFIP2, CLPTM1L, CCNP, PLVAP, EXT1, MRTFB,
ZNF76, PAK3, SRPK1, OSBPL10, AR, SSR2, CSRNP3, ANGPT2, PTH2R, CYS1, UQCRC2, ABCA3, ZDHHC19, SNTA1, IQCC, COL4A2, ECSCR, FAM204A, PIK3C2A, PER2, UBR5, CHAC2, FOXE1, MEMO1, GTF2E1,
FETUB, VAMP8, TRAF2, RTRAF, ZBTB25, MRPS27, MYOM2, MAPK8, GPS1, GYG2, GPR107, TRPM2, PTGER3, IGKV1-6, POMP, RRAGB, ZNF649, RPL24, MGMT, POMC, RADX, ACOXL, TESPA1, HBM, FBLIM1,
ARPC4-TTLL3, ADCY7, COL24A1, PPP2R2B, MYO1F, MARCKS, PRDM14, HSH2D, PLCG2, FREM1, FAM219A, EFNB2, UXS1, TSFM, C1GALT1C1L, CAMSAP3, DPYSL3, CDC26, WDR46, ARAP3, CLINT1, PJVK, PLCB4, CLDN19, SNRK,
KCNK10, VGLL3, IRS4, TRMU, USP39, CRYBA2, DERL1, AGAP2, TNS3, TRPC3, IDH1, HRH3, RCAN1, HSPB2-C11orf52, MYCBP, PCSK5, IGSF9, CA7, STK39, PPP1R9A, MAP2K3, RANBP6, SNAPC5, CCDC194, CATSPERZ,
ANKIB1, HEXA, SIRPA, SHISA2, BCL7B, ADRA2C, RPL35, KCNH7, CYTL1, SRSF2, GIGYF1, ZNF652, ORC5, PPP6R3, POLR1F, IL36G, WAS, ZNF747, PABIR1, TRPS1, THUMPD1, RASSF1, RNF187, FNIP2, ABHD12,
NR2F2, PLD6, CASP4, PGAP6, SYNJ2BP, PGCKA1, CUX2, NT5C2, TRMT61A, ZNF430, ADISSP, MFRP, MAST1, LNX2, PCDH1, AOAH, MRS2, TRGV1, TMEM141, MUCL3, ANKRD24, FZD4, BRME1, DPY19L2, PINX1,
MARCHF11, DHX29, GTF3C1, FRA10AC1, DNAH7, SETMAR, TMEM53, TRIM8, PMF1, FOXD3, GATAD2B, YIPF2, CAPN7, H1-2, ZCCHC2, USB1, ZNF592, AHSA1, GDF2, APMAP, S100A10, PDLIM2, TCEAL9, JPH2, SPATA17,
CDKN1A, PDZRN3, ITGA9, ATP1B1, CREBBP, SLC10A7, SGCB, MED24, TPH2, GUCA2A, THSD4, ZDHHC21, CXCL12, CKB, HOXD10, AGAP6, WSB2, SFRP4, ZAR1, FNIP1, CMTR2, BORCS8, SBK3, AP3S2, PIGB,
AFF3, CBR1, SLC43A3, BAG2, NUCKS1, TEKTIP1, MCM3AP, ZNF324B, CHD7, CD300LG, SERPIND1, DYNLT3, DMAC2L, COLQ, GADD45GIP1, NR1H2, PCTP, NR1I3, TRERF1, ISX, VPS25, MT-ND1, CDKN2D, CHD6, ALKBH4,
CA10, FSTL1, SIGLEC5, SOS1, MEOX1, RPP40, ACTA2, ABCB9, LRRC74B, MICB, CFAP58, MDN1, ZNF41, DNAJC5G, FBXO24, RRP1, WNT3A, FRMPD1, UNC93A, RNF186, NEK3, ZNF841, LRRC1, PARP10, PLEKHF1,
RNF166, HOXA4, BIN1, SIRT7, PCF11, SCNN1G, CENPM, POLR2M, GPALPP1, SYT7, C1orf56, EWSR1, ALDH1A2, RABEP1, PLBD1, CERS4, CLMN, CABCOCO1, PAFAH1B1, FNDC7, PPM1G, NGF, GPAT4, FAXDC2, TCF7L1,
IRX4, RNF138, KISS1R, LSM7, PMEL, SOX13, ARHGAP44, PCDHGB2, HSPE1, ZBED1, ACTR5, FGD3, CCNE2, KHDRBS1, PALMD, ABHD12B, NDUFA12, LYSMD2, NEDD8, CNR2, IFT52, BRMS1, UQCC2, TREML4, PBX2,
TNPO1, PABPC4L, HMGCLL1, GRIK1, TRAF6, FAM177B, MRPL3, CACNB4, ARF4, HOXD11, SF3A2, ZNF516, HGD, CACNG8, FANK1, NHLRC4, UTS2B, ZNF618, FBF1, PDPN, TERB1, RALGPS2, IRAG2, GAK, DYNC1LI2,
ILDR2, BRWD1, NCAPH2, CHPF, CMPK1, UBC, SHISA8, RCSD1, UACA, TMPRSS6, XAF1, RAF1, POLA1, EFEMP2, SIN3A, DLAT, LGR6, ANKLE1, ELL, CCDC122, ADPRHL1, TRAPPC6B, ANKRD34A, KRTAP2-3, PSMD6,
STARD5, HK3, AKR1A1, DYNC2I2, GNG3, CMTM4, MFGE8, S1PR1, TCAP, ZNF438, IL4I1, TAP1, DIS3L2, UBOX5, LMBR1L, HNRNPA1, CUZD1, CCDC14, GLUD1, PCDH15, ANKS6, TMEM74, C3orf85, ACTR1B, CYB5R1,
ZNF577, MSRB1, HMBS, UGCG, SLC41A1, NAB1, ZNF700, SERPINF2, ATP11B, C16orf89, GAMT, SH3RF2, DYRK3, PAM16, CDR2, IL1R2, STXBP6, FUS, CMBL, CPAMD8, CTSW, RBM38, REEP3, CTXN1, BLK,
RSPO4, LTN1, SCGB1C1, KBTBD7, GPSM2, TSKS, PPAT, SLC27A1, HES4, DPM1, RHAG, ADARB2, SCARA5, YPEL2, DNAI4, FCHSD1, ZNF888, UPK3B, CAMKK2, SUN3, ZNF202, TMEM41B, METAP1D, RPS2, XKR6,
IGLV1-40, ZNF266, OGT, GATD1, PHF1, MZT1, DEXI, OPHN1, BCAS1, XRRA1, FEZF1, AMT, BRIP1, PITPNC1, NTRK1, FZD9, ATP5MGL, PLBD2, TNPO2, PTPMT1, OPN1SW, RPS6KB2, MAPK15, PLEKHJ1, DPEP1,
VRK2, NPY, ARFRP1, ADAMTS15, KLHL36, PPP6C, MANEAL, SRA1, NCAM1, SNX18, NADSYN1, NDUFA1, KRTAP10-2, GPATCH4, ASCL2, HSPA9, PDCD6IP, TRIM45, ACVR2B, AMOTL2, FOXRED1, HAGH, CNPPD1, NUDT11, SMIM12,
OAZ3, PGP, C2orf72, SNRNP70, ACOT8, RPL7A, NME3, PSMD8, ZNF765, WNT2B, SMG6, SON, SLC16A14, WLS, ENTPD1, CHAF1A, CDC42BPB, FOXL1, VPS4A, HCRT, CLSTN1, ACOT13, SAXO6, GSTZ1, QTGAL,
CABIN1, RAD51B, RUFY3, CA8, ORM1, PDE4C, DHX32, MRGBP, GPR156, WDR72, ATP5MJ, SERBP1, TRMT1L, LRRC70, RTF1, ALDH1L2, PLCD3, TMC7, MYBPC1, BICC1, LRRC23, GPHRA, ASIC4, HSBP1, TRAV10,
CXCL5, PRTN3, SC5D, LMTK2, IARS1, SRC, GTF3C2, TMEM134, MAPK12, KCTD5, CASR, ASNS, DECR1, CMC2, DTD2, TNP1, BHMT2, ADGRG6, LBH, DBF4B, MT-CO2, ANKRD13B, RINT1, ARMCX6, SMLR1,
ZNF180, S100A13, EPC1, SHKBP1, FOXN4, TET1, SEC61A2, ARHGDIG, KATNB1, LIMS2, HSCB, TBC1D2, MRPL18, MGAT2, GHR, SPACDR, JMJD6, OAZ1, GDF6, WTIP, SGIP1, ZBTB37, MEX3C, UBE2D1, ZNF341,
PRKRA, ARL6IP4, TLX1, MAP7D2, MARCHF9, AFDN, TRAPPC3, CES3, MBLAC1, CSNK1G1, MMP2, FTCD, ATP5PF, TCF3, SERAC1, LRIG1, KYAT1, LRRK1, DDA1, CLIC2, MYL12A, CTSD, PTK6, CAMP, COPRS,
INHBC, NRDE2, TESK1, ZFAND2A, WARS2, CACHD1, PKLR, MATN3, SF3B1, PRKAR2A, RSBN1L, TMEM45A, NMNAT3, PAH, SS18L1, ANLN, GYPE, FAM120AOS, RPL6, EPHA4, MFAP3L, TRMT44, GCH1, PAK1IP1, GNG13,
GNAZ, ITGB7, MCOLN1, PHOSPHO1, PLAGL1, CCDC174, PRSS27, RHOG, NPR3, HPSE2, CCDC25, MAP2K1, OCEL1, SNX22, KCNH4, VPS13A, LIN9, SYNC, PHLPP1, TMIE, NME7, GGTLC2, ASCC1, SYT4, SLC35G1,
PSMB4, MT-ND4, L3MBTL4, ATP1B2, LMO3, TCERG1L, TFPI2, PLOD1, GIPC2, MAPK1, POLR3F, SLC9A1, HPS5, VHL, BLZF1, SIN3B, ZNF280C, ZNF462, TMEM182, CDH11, GCNT3, WNK1, GPR12, ONECUT1, SFXN2,
BLOC1S6, MNT, TMEM92, TMEM176A, ZNF443, RAP1B, ASCL1, NAP1L1, SCOC, XRCC1, POC1B, VPS28, NRXN3, APC2, PROZ, BTBD9, HSPB1, TNFRSF12A, BNIP3L, RBAK, ZNF135, TNFSF10, MEIS1, CADM3, IFRD1,
POLR1B, ZNF717, KNTC1, CNNM1, SEMA6C, NFE2L3, GAPVD1, PACS2, PARP4, ZC3H13, CANT1, COX16, CHADL, CHIC1, GLTPD2, UMPS, CRYBG1, FBXL6, GLO1, PTCD1, ITGA4, NATD1, SF3B5, FHIP2A, ADGRF2P,
LCN6, PPP5D1P, PGAM1, MFSD6L, NXNL2, FAM227B, SPMIP5, FGF9, GGN, SLC30A1, PSMD1, B3GALNT2, DENND10, PSMA5, PRDX2, CLNK, SPATA9, EIF6, ZBED3, MGP, HDAC10, DNAJB14, B4GAT1, SNX27, C6orf58,
RPP25L, SLX4IP, KLHL6, SPAG1, HID1, CNBP, AREL1, HS3ST5, TSGA10, PUS7L, SNX9, SLC35E1, FOXO3, MAP7D3, SSH2, SYNDIG1L, ADAR, DCTN5, DBNDD1, ZNF589, PPP4R1, MAP3K7CL, UBP1, ATP6V0E1, CDC42EP2,
ACOX1, MAF1, SCRN2, FADS3, TGM5, MAPK11, BFSP2, HADH, PPP1R14B, LITAFD, PINK1, RGR, APBB1IP, TBL1Y, TMEM43, DKK1, CHIC2, TAC1, OAS3, TMEM179B, FH, YWHAH, SENP7, ADGRL3, C1R,
KIF20A, NT5E, IGFL4, OR10H1, PLCD1, E2F8, SLC39A8, RBFA, USH1G, LRCH1, UBTD2, ETNK1, PAPOLG, ETV5, COMMD3, LRTOMT, FIG4, LACC1, PFDN2, ZNF273, DUSP15, ZNF419, NSMCE3, ZFP64, SEMA4G,
MYOM3, NAA16, SLC16A10, SHOX2, DDAH2, MEF2A, CEP192, SAAL1, ABLIM2, LCA5, SH2D6, MFN2, ADSS2, RPL3L, RNF130, ITGA2B, CHCHD7, C1orf167, PARP6, GGT7, TTC22, ACVR1C, EEF1D, COMMD8, TRIR,
ZFHX3, VPS16, CTSS, AP1S1, KCNT2, DHRS4L2, BIRC5, DUSP18, BMP3, TST, ATP8B1, ZNF81, TAF12, RPL7, XPO6, U2SURP, PLAUR, CDC34, PSMA2, WDR13, PLA2G4F, FLVCR1, OSCP1, PIGF, DNAJB9,
CST5, DYDC2, SNU13, NMBR, TLCD3A, IL34, TRADD, CFAP221, TRIM16L, DIO1, UCK2, GOSR2, KLF2, CHCT1, RNF103, PCNX4, F8, RBM6, TSC1, METTL24, TTPAL, SLC25A10, PEX11A, GJB3, ZCWPW2,
WFDC1, SERP2, MYO1B, CCT6A, RNF144A, CDCA2, CYP26B1, NUBP2, TRAPPC14, ITPR3, PGLS, TBC1D9, CPNE9, TEDC1, DLX3, ADIPOQ, HMGB2, CLPX, S100A4, ZNF804B, TMSB15B, NLRX1, GMPPB, SLC44A1, HOGA1,
TEX10, RETREG2, EPHB4, BUD23, HDAC4, SLC25A45, TSG101, SETDB2, MEF2C, ATXN7L3, CD248, SRP54, MRPL2, INTS8, SPATA20, CCKBR, TMSB10, MMUT, GABRA4, GNA12, PDSS1, PANK3, EED, PTGDS, TTC9C,
SF3A1, VAX1, GPRIN3, MYOM1, ICE2, SLAMF7, MTFR1, CIAO2B, SKAP1, SLC23A2, EFCC1, RDH5, GPC4, CLK1, PTPRH, CKS2, DNAJC14, DNAH12, SERF2, ANKRD1, PER1, IFNGR1, PXN, FURIN, CS,
RPP21, KIF3B, HSDL2, APEX1, SLC22A16, CNTFR, AP2A1, PAXIP1, ALPK1, CENPS, SLC34A1, TM9SF3, CUL5, PRND, RNF8, ARL11, FNDC3A, TOX, B3GNT8, BTBD10, NIPAL4, PLAU, UBE3B, ARTN, HSD11B1,
PRKCI, SIGIRR, ZNF843, DNASE2, RSRC2, AKT1S1, ATG4B, ALDH3A1, ZBTB8A, ZNF264, TTLL12, ITGA2, NTN5, PRPF19, GLI2, MT1B, RALY, EIF4G1, GLDC, APBB1, GRIK3, PGK1, LAT2, VEGFC, TRMT2A,
PIK3C2B, RNF114, TMEM82, ARGLU1, LRRCC1, PHF12, CEP68, ZNF195, RHBDD2, CYP27C1, RAD50, CFAP99, RMND1, PRDM2, SALL2, EXTL1, TRIP12, FBXO34, MIR9-1HG, H2AZ2, TSR3, LEF1, VPS54, GNAI3, LY6H,
CDIP1, RIMS2, APOE, SIDT1, LARP1, UBA1, CCDC192, USP16, INCENP, IDNK, ZNF547, SRMS, ZNF891, NYAP1, TSEN15, RAPGEF2, ZNF772, SLCO2B1, CILP2, AHRR, DDX50, ARL6, TRAPPC10, F2R, RAB27A,
FGG, MXRA8, ZNF281, AMZ2, TRIAP1, PID1, SEPTIN6, STIL, MBIP, RAB9A, EFL1, RCCD1, CCZ1, GLIS2, CHRNA6, GPR160, KIAA1755, LHX3, MTR, CERT1, EXOG, ASPH, NMRK1, B9D1, MORC2,
PRIMA1, H2AC21, FBXO25, AP2S1, CCDC157, HOXA1, INAVA, ATP5ME, RAC3, RIPPLY2, SHARPIN, TSN, ISOC2, PLEKHG4B, EXO1, RNF13, TSPAN8, SCN4B, RALGAPA2, FAM20A, GTF2E2, SCGB1D2, DCP1A, RBMXL1, BMPR2,
SDS, SLC5A3, EMX2, SLC8B1, FCGR2A, IFT54, PPP4R3A, RTN4RL1, UNC5B, FOXB1, ROBO2, EI24, SPR, SH3BP4, DAPK1, YBEY, NUB1, CRYBG2, SAP30L, LIPG, ITK, NBN, SETDB1, PLEKHN1, TRPA1,
DCTN3, RAB25, EDF1, GPN1, CAMK2D, IDUA, CRX, OXSR1, FYCO1, PLXNA4, CINP, PMPCB, CDC14B, ELOVL2, ZNF707, TMEM94, ZDHHC9, KCNB1, ADAM8, SCAI, POM121L2, PPP1R1A, ERG28, SLC7A5, ANXA6,
C8G, MRPL36, MVK, CHCHD6, NBPF12, SLCO4C1, GIMAP4, RAB10, PPM1E, PCSK1N, PGLYRP2, CDCA4, IGLV1-51, FBXL2, ZNF490, PROKR1, AVEN, MESD, GABBR2, PIP5K1A, ISL1, RTL8B, ATP8B2, POLR3G, MDH1,
STK25, CCDC183, KLF13, RBM18, MFSD2A, BIK, VASP, SUPV3L1, WDR6, SGSM3, EPS8, SGO1, TRIM41, TAC4, NBPF11, COA1, RNF185, RABL2B, ABCC11, FBXW8, FABP1, INPP5K, EEF1B2, SEPTIN4, PTGES2,
BCAR1, RNF10, MAL2, CCNF, CNOT6, PIGY, CEACAM1, TRMT61B, RAB3A, SIPA1L3, C7orf57, IL17C, VGLL2, ZNF287, CIAPIN1, COL8A1, SAT2, APELA, SYNJ2, CLK3, SETD1A, TMEM218, CSF3, ZNF331, SIKE1,
CABLES1, KLF6, ZNF678, CDON, ZEB1, MSR1, INA, LNX1, HMGN1, CNPY1, SERPINE2, BORCS6, PEMT, RBPJ, HSPA8, CHAMP1, LRRD1, PPM1L, IPO9, SPX, HCFC1, P2RY8, HSD17B2, NEGR1, ASH1L,
RGS2, NFKBID, KBTBD4, SMARCA2, EPB41L2, CAVIN2, PPP1R14A, PBXIP1, ZBTB18, SLC25A25, SAE1, ERRFI1, EPHA3, KMT2E, VAV3, ACTN2, NUDT13, USP37, FBXL7, STK32A, MED13L, ARL15, TFAM, MACROD1, RAET1G,
VDR, MRM3, HEATR6, SAMD11, ASNSD1, TMEM106A, RSBN1, METTL14, HLA-A, URGCP, SEC61G, PTEN, S100Z, ZNF45, CNTNAP5, HNRNPLL, ZNF497, FCRLA, P2RX6, NICN1, JAK3, CCNO, ZMYM2, VILL, ISCU,
BRK1, NIT1, FBRS, LRRN4, NEURL1, LURAP1L, GP1BB, TOMM70, PCGF6, COPS7B, BRI3, PON3, KIAA0825, SPRR1B, ETV4, TMOD3, ANKRD42, FLYWCH1, CBY1, ING3, RPL22, HTR6, HBA1, IL17B, WDR59,
ACBD5, SLC38A1, PTRH2, VSTM2L, TMEM105, DGLUCY, BBOF1, ZKSCAN5, SCN1B, UBE2O, GUCY1A2, KDM4B, ENHO, TEAD1, DHRS7C, FGFR4, MPPED1, TMEM14A, MEF2D, TCEA1, SGCZ, TMED9, MOB1B, ESRP2, DCUN1D3,
CPS1, GMCL1, TMEM243, PLAG1, MAX, P3H3, SACK1D, LRRC24, MCCC2, GINS4, PROK2, BCL9, NCF2, KRTAP9-6, RPL14, PPP1R21, DCAF13, TARS1, MRPS5, SGTA, PORCN, THAP2, NR6A1, TMEM208, SPACA6,
ADGRF4, HOXB5, NDUFA8, TALDO1, CREB3L1, STX18, NAT16, FOLR3, ATXN7L1, INAFM2, PLPPR2, TRIM63, PTPRJ, SMIM29, TES, URI1, ZDHHC22, ADAMTS4, NEDD4, TMEM234, G3BP2, OSMR, HAUS8, SPECC1L, TMEM61,
PLG, TRAJ26, HEATR5A, FADS6, HMSD, ADAMTS20, PPBP, NDUFB1, NBPF15, DECR2, TSPO, LRP11, CDK5RAP1, MOSPD2, CITED4, FMNL3, UTS2R, PTPA, THPO, OTUD3, ZNF470, COL27A1, C1S, C5orf22, TREML1,
ARRDC1, ENTPD2, TUSC2, XTBD1, NKX6-1, EIF4EBP3, SLC8A1, ARRDC4, SNRNP40, NEDD4L, PYGO2, TMC8, CCNA2, HOXA3, DNAJC18, SMC4, NBL1, GH1, RFT1, SEPTIN12, HMGN5, SLC25A14, EDDM13, IFIH1, UBXN4,
RNF41, DZIP3, RSPO1, SNRPD1, EVPL, GPR139, DTD1, MT-CO1, FGF19, BCORL1, RTEL1, LYPLA2, CPT2, HBP1, ACSS1, BAG4, E2F7, NDUFB9, ERVV-2, ZNF600, GPATCH3, CSTF2, CMIP, THYN1, RGS7,
RIMKLB, PCYOX1, IGDCC4, TMEM271, PLXDC1, POU3F2, RHOB, UBN1, ZNF256, FIGN, NFATC2IP, IRX2-DT, GDF15, PRKAR1B, COG3, PLA2G6, PRMT9, OMA1, LY6G6D, GRIPAP1, INSM1, TPM2, ANKRD26, VAPA, ZBTB10,
ZFYVE26, PYROXD2, ATG9B, H2AC25, CACTIN, CEBPE, RSF1, FAM110C, BBC3, CARD17P, MIA, HECTD4, SPOCK2, ZSCAN16, POFUT4, PRELID3A, UBASH3B, BET1L, GPR108, ASH2L, NLRC3, LARP7, MCIDAS, CFAP54, PLK3,
APEX2, ABCA12, PSMC4, SYNPO, ZNF732, TSHR, FBXL8, SIRT1, CFAP184, CD7, ENTREP1, EFCAB13, TAB3, P4HA2, KIF23, CHIT1, ESPNL, SLC27A4, TMEM50B, S100A16, B3GALT6, RUBCNL, ABCB6, CENPO, SLC25A3,
ELK4, CCKAR, AFF4, VIPR1, MPHOSPH10, BARX2, TEPSIN, KIAA0408, AAMDC, PDX1, NCS1, EIF3A, TSC22D1, RBFOX1, GPX7, ANKS1B, RBPJL, PUM2, SACK1F, ACAP1, ECD, GALP, ZNF90, RERE, CDT1,
CDK4, CD14, TNNI2, SASH1, PLEKHD1, UPK2, CLEC16A, SMC1A, SSC5D, KIF2A, INPP5B, PIK3R3, NFE2, PDRG1, C1QTNF5, IMP3, ICAM3, RNF168, LAMTOR5, TXNL4A, ENPP2, CELSR1, NCBP3, GFRA2, NVL,
SNW1, LEKR1, IFRD2, VCPIP1, FBL, LCK, LEMD3, NNMT, WDR89, HELQ, ARHGAP32, SSTR3, MYO1D, BCL11A, LRRTM4, MT1F, GPATCH11, DAAM1, SMAD1, HHIPL1, GJD2, TLR3, TBCC, RAB28, GLOD4,
PSMB2, SNX4, NCCRP1, GALT, TCF15, COQ8B, GIPR, KCNJ2, NPL, CHFR, PTPN11, WDR12, TMEM37, RPGRIP1L, COMMD1, MBD4, ZNF408, PLAGL2, IL33R, PRAP1, ACVRL1, SYF2, PDE5A, TUFT1, EPS8L1,
CORO6, CWC15, MIOS, PAX4, ISG20L2, PYROXD1, MS4A4E, FOSL1, SLC9A8, CAAP1, APAF1, BAD, RAB19, RNF122, AHCTF1, PGAP1, RUSF1, CXCL8, MAN2A1, PRMT2IP, CKLF, ZNF692, CCNC, SECISBP2, ATP6V1A,
NID1, EDC3, BAG5, TMOD2, CCDC85C, NTHL1, PIWIL2, PLEKHG4, FRYL, PTPN5, KYAT3, ANO2, TTYH3, CCDC12, UNC45A, SIX6, NDN, BORCS7, DAGLB, NTM, ENY2, PRR18, CHRDL1, CCDC138, PCED1B,
SPTBN1, IDH2, CCDC93, MRPL32, TMEM170A, TRIT1, RGS11, NEURL4, GABPB2, TDRD3, EIF2S3, ABHD13, RBM27, SULT2A1, DNAH3, SLC25A40, EPHX4, ARPC5, SMC1B, BRAF, C17orf58, STAM2, ZPR1, DENND5B, BAIAP2,
IK, VMA12, KRTAP2-4, CCDC32, TATDN1, C6orf120, MYCBP2, H2BC14, BZW2, PGM2L1, AFG1L, PTGIR, MED28, PLCB1, ZNF648, PPTC7, SMAD7, BSND, ZNF830, SYT1, ATP2A1, PLEKHM2, MASTL, CIC, CMTM3,
GPR6, CCDC191, NLRP3, SLC8A3, BLOC1S2, CASKIN1, UBAC2, ZNF697, COMMD4, CARINH, ZNF101, CCDC116, GRAMD1C, ELL2, RFX2, CFAP52, MYL10, OBSCN-AS1, MYH14, QRFP, ME2, POFUT1, WAC, DYNLL2, CBFB,
ESRRG, CTSB, HIVEP2, GFI1B, SELENOF, NUDT14, SENP6, FMO4, LDAF1, ATP2A3, ERMN, YJU2, DDC, SUDS3, B4GALT2, BCAP29, IER3, ACVR1, FZD7, GPR162, FKSG49, KBTBD12, CENPC, SOX21, FRMD8,
CPLX1, CTCF, TSPO2, DTL, UQCC5, CENPN, AIG1, ESYT2, CFAP69, CHM, TSPAN1, TOR3A, MITD1, JADE2, RBSN, FXR2, MFAP1, GATM, SLIT3, IQSEC2, ZBTB16, GATAD2A, ADAMTS12, RAB14, WDR45B,
KCNK7, SMIM38, BMI1, CYB561D1, FDXACB1, BMS1, CANX, TUBB8, PTK7, ZSCAN29, ARHGDIB, ABITRAM, AIFM1, EIF1AD, CYP46A1, ABLIM3, OPRM1, FOXN2, INSYN1, OSBPL9, DYNC2I1, IQCB1, RHOT2, GHITM, TEC,
FGF14, DDHD2, HBS1L, HOXA13, NKAIN2, ALOX12B, SLC25A42, MEIOC, FLACC1, LAMB4, GLRA2, DHTKD1, MYOZ3, PPP4R3B, IFT27, LRRC41, PCDHGB1, PTPRO, NDUFS2, CTNNA3, LGI4, CFAP97D1, MTTP, AFAP1L2, ZNF684,
NTRK2, WWP2, PRDM1, MUC6, TPST1, MYO3A, IMPG1, SMARCC2, FABP7, GFPT1, JAM3, PLPP2, EYA4, RHBDF2, RHOBTB2, GOLIM4, C1orf50, ELMO1, THUMPD2, CCDC175, SZT2, BCAT1, ARSD, DCP2, SACK1H,
HERPUD1, LCN2, UQCR10, MYBL2, FAM114A2, GJA3, CELF4, TMEM52, GFAP, ECPAS, PGD, EPN2, GLRX, GCDH, NDUFB10, CCNI, RUFY2, TRIM74, ZKSCAN8, MDC1, LYNX1, HES1, ACAA1, DPPA4, COX8A,
XPO4, RHOBTB1, POLE, UNC50, CCDC184, CDK11B, ULBP1, TOMM20L, PANK2, SH2D3A, GNG5, TVP23B, ARPP19, NCOA1, NECTIN1, ABCC1, SNAP23, MIEF1, HOOK3, VTN, CD109, FNDC10, SS18, ASAH1, SCNN1D,
DOCK3, PIK3AP1, CPT1C, MPC1, TNNC2, P3H2, CDC37L1, CDH8, NAXE, TMEM151A, ZNF821, APOL2, PARM1, RFXANK, ERP44, OLIG2, NTF3, RIOX1, CFAP298-TCP10L, STRN4, VOPP1, LMO4, RIOK3, TET2, NRG2,
AMN1, PKDCC, KPNA3, JARID2, TNS4, ECHDC3, ZNF653, DNAAF4, LAMC1, PIGQ, PPP1R3D, CRISP1, CFLAR, NDRG3, IGSF22, ADD1, TOMM34, SEC24A, KCNJ10, CSNK1E, TASOR2, CAPZB, CACNB3, MTA3, LPAR2,
DOCK6, ZDHHC14, DZIP1, BOP1, FBXO45, NUDT6, RUFY4, EPM2AIP1, SLIRP-OT1, SLC4A11, SMARCD3, ANKRD52, EOLA2, MB21D2, RGS16, TM2D1, POLDIP3, PARVA, ATP6V0A1, SHPRH, SLC29A1, ZNF234, HS3ST2, MRPL55, BMAL1,
GKAP1, TRIM25, TRBV29-1, LRRC8B, SPAST, PMAIP1, LPAR3, PTPN12, AKAP8L, PI4K2B, F13B, EIF4G2, MRPL52, PRKG1, FRAT2, PRM3, DDX39A, PLCB2, RAB11FIP5, FBXO5, LGALSL, SCARB1, RAB3B, GABBR1, GPRC5A,
NOL9, HIC1, DHDH, SLC15A1, LSM14B, STEAP1B, ENOSF1, TSLIG1, CAMSAP1, PHGDH, ISG15, DDB2, GUF1, ACTR1A, PSMA8, FOLH1, KLHL35, DDX60, RAB6B, ZBTB33, GPS2, STEAP3, TAFA5, PLIN4, ANP32E,
RDM1, DYNLRB1, UPK1B, PEF1, SOHLH2, HOPX, FBLN2, DMWD, TSHZ2, SRF, GLCCI1, CCN2, KALRN, ANKRD36B, NUP210L, SLFN12L, FAM161B, HABP4, ZNF518A, IP6K2, SLC66A2, BAK1, IFI27L1, FAM76A, EPHA10,
HMCN2, GAS2, CYC1, BAHCC1, EIF1AX, DTNB, SEZ6L2, NFATC2, ELOVL6, ZCCHC10, RAE1, ACSM4, CHRD, SECISBP2L, TECPR2, PPP1R16B, YWHAQ, CPXM1, SKIC8, ZBTB39, ATP5PD, GPR137C, PI4KA, CSPG5, HEATR5B,
DPYD, CAPN3, B3GAT2, NOS3, EBF1, BAP18, PBX1, LDLRAD3, ABHD8, CTBP1, GIPC1, NDUFA7, TET3, LARP4, CDKN2AIP, SLC35F2, INPP5A, EHD3, GDPD1, GOLGA2, SMIM7, LZTR1, PPP1R13B, LARP4B, SLC43A2,
ASAP3, CISD1, ACBD3, IL7, NKX2-5, COL26A1, KPNA5, CRIM1, GPAM, LRP8, DNPEP, ZNF837, CATSPERD, CORO2B, HP, SLC47A2, MEIS3, EIF2B5, PLK1, TTC32, AATF, SHOC2, ARHGEF1, INTS10, DYM,
ATP2C2, SETX, CFAP91, TUBB3, CD226, FGL1, PIERCE2, UVRAG, CEACAM16, SPMIP6, ROPN1L, SAP130, KLF15, IFT46, ISL2, FBXO41, HSDL1, GRAMD4, DCAF12L2, CDV3, AK2, GAA, UCHL3, ZC3H10, FAM217B,
LRRC8D, ZBTB7B, LOC102724560, C19orf84, TIMM10, FOXS1, RAVER2, DDX59, H2BC26, MOB3C, PALB2, RNASE11, EIF3M, SYP, FGB, NANOS1, CRBN, THRSP, RANBP2, MYH2, GPR18, TRIM15, BRINP3, EXOSC8, GDF7,
HIGD1C, SQOR, PGS1, NAV2, GTF3C6, SNX21, MTHFD2, TEX30, TFIP11, JMJD7, MCAT, NDC1, PSME3, HDDC2, NAMPT, LTB4R, ZNF75D, GPR52, WNT4, CNOT8, KANK1, TMEM158, QTMAN, HHIP, ZFP90,
RHBDF1, PON2, CYFIP1, MIS12, CLDN10, ZNF454, DEPDC1B, ABHD14A, CREB3L2, STAT5B, ZNF639, CDC27, ARHGAP21, PEX12, TSPAN19, SIX3, TCP11L2, NCSTN, BYSL, FEM1B, LRP2, ACTN4, MDM4, ACAD8, PRPF40B,
LDAH, ARHGAP12, PHLPP2, RBBP6, BIRC7, HPS3, ANKRD9, MAP3K7, CCRL2, NXN, EIF3E, DLG1, TUFM, PROS1, SDAD1, ANKRD11, ODAD1, C1orf159, MRO, EPB41L3, VWCE, RUSC2, EXTL2, TM4SF4, SH3GLB2,
MRPS11, GPR137, COBLL1, ARHGEF10L, IGF2BP1, AKAP8, BOC, VSIR, TEAD3, ABT1, RRP1B, UGT1A6, SRGN, SCAMP2, CHD3, AGRN, VTA1, RAP1A, PIP4K2A, EML2, ZNF823, C7orf25, TDRD10, FTH1, PTCRA,
MTFR2, DERL2, TTYH1, SCUBE1, TMEM221, MAP3K12, ROBO4, EIF4E3, SCIMP, MRPL48, AMHR2, GHSR, KIAA0513, POLR2C, ANGEL1, ANKRD13A, EMC2, SPG11, AADAC, GGT6, INIP, TMEM127, ADGRG3, PURG, STK31,
KATNAL2, S100A6, BSN, GALNT4, DLGAP3, FAM133B, CAND1, SMIM35, TBCD, ZNF383, C11orf97, OR5B12, GALNT13, ADCY1, TTC39A, CBL, MAGED1, TRAJ22, SDHC, MAMSTR, UST, NKD1, IL17RD, MEX3A, CAMK2B,
MPZL2, LANCL2, FAM114A1, RNF144B, SUSD3, SFRP5, BAALC, IGFBPL1, HSD17B10, RPS29, RNF227, TAMALIN, FAM182B, CYP3A7, LPIN2, CEP152, ZNF507, PCDHA10, CYB5B, AASDHPPT, IL17RC, MAB21L2, GGPS1, RAPGEF3, WDR5,
KIAA1671, DHX35, NIPSNAP3A, RARS2, POPDC1, CAMK2N1, OVOL3, IPO4, NPAS2, NUDT2, QDPR, ATP7A, TNFSF4, C19orf33, HSD17B7, MEST, ZNF83, TTC28, OSGIN1, KAT14, HTR1E, GPC6, MESP1, SLC18A2, C2CD2,
DCUN1D4, MALSU1, COXFA4, SCCPDH, ALCAM, HIGD2B, DCBLD1, FHIP1A, GCFC2, TRANK1, WASHC4, IGSF5, STYXL2, ZNF696, HMCN1, ADAMTS19, ZCRB1, PPM1N, C11orf21, PODXL2, KLHL22, MVP, CCDC88C, DNTTIP1, RUSC1,
IZUMO4, CUTA, IRAK4, KIF13A, WSCD1, CAST, SELENOS, ALDH16A1, CDH26, HJV, WFDC5, AFF2, AJM1, SESTD1, APTX, EIF4EBP1, SCRIB, ATP6V1G2, PIRT, MED16, PGM1, PCBP3, DTX1, C6orf52, SNX2,
PPP1R35, RAB6A, BST2, CNOT2, DOK3, FAM161A, MMP26, CLDN24, CPVL, SP5, GMFG, GPER1, TESK2, COX7C, DIXDC1, IGKC, ZDHHC18, MARCHF7, CISH, KRT7, SPNS3, ABI2, THBS1, RAB42, SRP14,
TGFBR1, SECTM1, SOX1, CCDC60, POLR2G, ERH, NDUFA13, UTP18, BLOC1S3, PRR11, RPH3AL, PEX5L, RGS3, NEDD9, TEX264, ANKRD63, MYNN, HECW2, PDCD11, ACSL1, PDIK1L, ARMH3, SLC38A10, VSTM4, IGLV2-33,
FGFBP3, ELP2, NLRP14, EBNA1BP2, SHPK, NUDT3, NUDT21, TRAK1, MCMBP, ANKRD40CL, HEATR4, SPRYD3, ZNF300, HS2ST1, POP4, GFOD2, DCPS, AASDH, NRBP1, CTNNBL1, IL3RA, RFC5, AFG3L2, NQO1, APOA4,
RPS3, IGF2BP2, CTNND2, ESCO2, HOXC6, MYO15A, CCDC18, KIAA0586, ZCCHC17, RBM34, EMX1, DOK2, SLC16A5, MTIF2, CARS1, MELTF, CCDC146, PIK3C2G, MIF4GD, PRR22, PTRHD1, KIF5A, MSH2, SASS6, FCHSD2,
TBC1D14, PNRC1, RGS9, SERPINB1, NFYB, TLE5, MEIS2, PFN4, CCM2L, FCGR3A, NHEJ1, PDCL3, GK, PRCD, TEN1, TDP2, SMARCA1, API5, GPR141, RUNX2, TMEM186, HRK, SUMO2, ZNF708, RPS10-NUDT3,
CMSS1, MPV17L, RFLNA, IGFALS, GPAA1, TVP23A, UTP3, LRRC32, PEX7, RTN4R, GSDMA, CHORDC1, GDPD2, RAP1GDS1, PKD1L2, ITIH4, CC2D1B, IL17D, LSAMP, DAGLA, RASGRF2, MAN2C1, ADGRL1, PSMD9, HSP90AA1,
REEP2, TRAPPC13, TMEM59L, L1CAM, CUL7, ESYT3, ZNF529, ATP6V1H, MYCN, FBXO47, PPAN, PSENEN, TMEM106C, NRN1, PKNOX2, ANKRD27, DYNC1LI1, SP7, CUL4B, TMEM216, URB1, KLHL20, USP53, AKAP19, DYNLRB2
